Pathway: BIOCARTA_MAL_PATHWAY
Species: Homo sapiens
Database: MSigDB C2, Enrichment Map gene sets

Genes (17):
MAPK8, CDC42, ROCK1, LIMK1, RAC1, ACTA1, RAF1, HNF1A, MAPK3, MAP2K2, MAPK1, MAP2K1, MAL, RHOA, MAP3K1, MAP4K2, HRAS
